Transcription factor: PRRX1 (paired related homeobox 1)
Species: Homo sapiens
Database: TransmiR v3, ChIP-seq

Level 1: binding at a predicted promoter (91):
hsa-mir-10396a, hsa-mir-10525, hsa-mir-10526, hsa-mir-10a, hsa-mir-12133, hsa-mir-12136, hsa-mir-1226, hsa-mir-1228, hsa-mir-125b-1, hsa-mir-1289-1, hsa-mir-129-2, hsa-mir-1302-10, hsa-mir-1302-5, hsa-mir-1302-7, hsa-mir-146b, hsa-mir-196a-1, hsa-mir-3143, hsa-mir-3183, hsa-mir-3196, hsa-mir-33b, hsa-mir-3605, hsa-mir-3646, hsa-mir-3648-2, hsa-mir-365b, hsa-mir-3660,
hsa-mir-3679, hsa-mir-371b, hsa-mir-378d-2, hsa-mir-3913-1, hsa-mir-3913-2, hsa-mir-3919, hsa-mir-3925, hsa-mir-3927, hsa-mir-3928, hsa-mir-4266, hsa-mir-4298, hsa-mir-4322, hsa-mir-4435-1, hsa-mir-4530, hsa-mir-4632, hsa-mir-4640, hsa-mir-4655, hsa-mir-4660, hsa-mir-4669, hsa-mir-4711, hsa-mir-4725, hsa-mir-4728, hsa-mir-4733, hsa-mir-4768, hsa-mir-4797,
hsa-mir-4804, hsa-mir-486-1, hsa-mir-5002, hsa-mir-5186, hsa-mir-548aj-1, hsa-mir-548e, hsa-mir-548s, hsa-mir-548u, hsa-mir-5590, hsa-mir-563, hsa-mir-5696, hsa-mir-5787, hsa-mir-584, hsa-mir-606, hsa-mir-6071, hsa-mir-6083, hsa-mir-6124, hsa-mir-615, hsa-mir-626, hsa-mir-629, hsa-mir-6510, hsa-mir-659, hsa-mir-670, hsa-mir-6717, hsa-mir-6730,
hsa-mir-6736, hsa-mir-6777, hsa-mir-6784, hsa-mir-6828, hsa-mir-6842, hsa-mir-6843, hsa-mir-6859-2, hsa-mir-6889, hsa-mir-711, hsa-mir-760, hsa-mir-761, hsa-mir-7846, hsa-mir-7847, hsa-mir-7850, hsa-mir-9903, hsa-mir-9986

Level 2: binding at a promoter supported by high-throughput data (85):
- hsa-mir-30b
- hsa-mir-32
- hsa-mir-4779
- hsa-mir-4800
- hsa-mir-199a-1
- hsa-mir-548a-3
- hsa-mir-3115
- hsa-mir-214
- hsa-mir-6816
- hsa-mir-6877
- hsa-mir-4506
- hsa-mir-583
- hsa-mir-6835
- hsa-mir-449c
- hsa-mir-933
- hsa-mir-548al
- hsa-mir-658
- hsa-mir-3137
- hsa-mir-6516
- hsa-mir-1233-1
- hsa-mir-2467
- hsa-mir-16-2
- hsa-mir-5585
- hsa-mir-6827
- hsa-mir-6848
- hsa-mir-21
- hsa-mir-3150a
- hsa-mir-199a-2
- hsa-mir-4485
- hsa-mir-937
- hsa-mir-6803
- hsa-mir-1233-2
- hsa-mir-3651
- hsa-mir-5187
- hsa-mir-6771
- hsa-mir-593
- hsa-mir-30d
- hsa-mir-6802
- hsa-mir-6844
- hsa-mir-6895
- hsa-mir-1322
- hsa-mir-143
- hsa-mir-145
- hsa-mir-6894
- hsa-mir-449b
- hsa-mir-378j
- hsa-mir-580
- hsa-mir-628
- hsa-mir-6733
- hsa-mir-6865
- hsa-mir-1248
- hsa-mir-3146
- hsa-mir-4469
- hsa-mir-4511
- hsa-mir-100
- hsa-mir-15b
- hsa-mir-6864
- hsa-mir-6859-3
- hsa-mir-3134
- hsa-mir-6862-2
- hsa-mir-4441
- hsa-mir-4668
- hsa-mir-548o-2
- hsa-mir-6838
- hsa-mir-3165
- hsa-mir-146a
- hsa-mir-3650
- hsa-mir-6749
- hsa-mir-548n
- hsa-mir-4440
- hsa-mir-6750
- hsa-mir-3173
- hsa-mir-449a
- hsa-mir-3940
- hsa-mir-151a
- hsa-mir-4515
- hsa-mir-5089
- hsa-mir-6735
- hsa-mir-6766
- hsa-mir-6776
- hsa-mir-4470
- hsa-mir-548d-1
- hsa-let-7a-2
- hsa-mir-3142
- hsa-mir-6804
